# MP:0005601 increased angiogenesis

Organism: Mus musculus
Source: Enrichr library MGI Mammalian Phenotype 2017
Set type: genes associated with a phenotype

Genes (22):
- A4gnt (alpha-1,4-N-acetylglucosaminyltransferase)
- Adamts12 (ADAM metallopeptidase with thrombospondin type 1 motif 12)
- Agtr2 (angiotensin II receptor, type 2)
- Cd82 (CD82 antigen)
- Crhr2 (corticotropin releasing hormone receptor 2)
- Dstn (destrin)
- Fkbpl (FK506 binding protein-like)
- Flt1 (FMS-like tyrosine kinase 1)
- Hpse (heparanase)
- Mb (myoglobin)
- Med1 (mediator complex subunit 1)
- Mmp9 (matrix metallopeptidase 9)
- Parva (parvin, alpha)
- Plxnd1 (plexin D1)
- Ppm1a (protein phosphatase 1A, magnesium dependent, alpha isoform)
- Rora (RAR-related orphan receptor alpha)
- S1pr2 (sphingosine-1-phosphate receptor 2)
- Serpine1 (serine (or cysteine) peptidase inhibitor, clade E, member 1)
- Serpinf1 (serine (or cysteine) peptidase inhibitor, clade F, member 1)
- Trp53 (transformation related protein 53)
- Vash1 (vasohibin 1)
- Vhl (von Hippel-Lindau tumor suppressor)
